Organism: Rattus norvegicus
Source: Gene Ontology annotations
Aspect: biological process
Further genes annotated only to more specific terms: 1360
Evidence codes: IEA electronic annotation; ISO sequence orthology

Genes annotated directly (1):
- Drgx (dorsal root ganglia homeobox): acts upstream of or within, ISO

Genes annotated directly: involved in, IEA (6):
Casr, LOC120100835, Vom2r44, Vom2r45, Vom2r46, Vom2r47

GO term: detection of chemical stimulus
The series of events in which a chemical stimulus is received by a cell and converted into a molecular signal.
Identifier: GO:0009593
Synonyms: chemoperception; detection of chemical substance
Parent terms: is a detection of stimulus; part of response to chemical
Child terms with annotated genes: detection of hypoxic conditions in blood by chemoreceptor signaling (2); detection of carbon dioxide (1); detection of oxygen (4); detection of calcium ion (12); detection of molecule of bacterial origin (13); detection of molecule of fungal origin (1); detection of chemical stimulus involved in sensory perception (1333)
